Organism: Canis lupus familiaris
Source: Gene Ontology annotations
Aspect: biological process
Evidence codes: IBA biological aspect of ancestor; IEA electronic annotation

Genes annotated directly (2):
- SCN10A (sodium voltage-gated channel alpha subunit 10): involved in, IEA; IBA
- SCN5A (sodium voltage-gated channel alpha subunit 5): involved in, IBA; IEA

Genes annotated directly: involved in, IEA (11):
CASQ2, CAV3, EDNRA, EDNRB, HCN4, HRC, KCNQ1, RYR2, SLC1A1, SNTA1, TNNI3K

Further genes annotated to more specific terms (29):
CAV1, ACE, CACNA2D1, SCN2B, KCNE3, KCNH2, DSC2, RNLS, SRI, A0A8I3P4I4, DSP, ADM, FKBP1B, KCNE2, PLN, DSG2, CTNNA3, SCN1B, PKP2, ADM5, KCNA5, CACNA1D, SCN3B, KCNE5, CACNB2,
ADM2, EDN1, KCNH6, A0A8I3PYI8

GO term: regulation of heart rate
Any process that modulates the frequency or rate of heart contraction.
Identifier: GO:0002027
Synonyms: cardiac chronotropy; regulation of heart contraction rate; regulation of rate of heart contraction
Parent terms: is a regulation of heart contraction; is a regulation of biological quality
Child terms with annotated genes: negative regulation of heart rate (4); positive regulation of heart rate (8); regulation of heart rate by cardiac conduction (24)
